# ZNF581 (zinc finger protein 581)

Organism: Homo sapiens
Source: ChEA3 tissue library, adipose
Content: genes co-expressed with the factor in samples of this tissue

Co-expressed genes (300):
SSR4, EIF3F, PRDX4, MPG, RPL36, BLOC1S4, BEX3, IFI27L2, RPS19, ERGIC3, TRAF7, RPS5, TMEM115, FBXW9, CBX8, MAP2K2, TSEN34, AP2S1, RPL14P1, JAGN1, NFKBIL1, YIF1A, TMEM187, SWI5, REXO4,
SLC35B2, ZNF784, LMAN2, TBCC, GEMIN7, RPL32P29, SLC25A38, ZNF408, FIBP, VKORC1, UBL7, YIF1B, TMEM101, RPL18, SDHAF1, AHCY, POMGNT2, SEC13, HSD11B1L, PIERCE1, DPCD, AP1S1, PSMG3, ETHE1, DDOST,
VPS37D, HPS6, SPATC1L, RNF113A, RHBDL1, TPRA1, CCDC71, POP7, TBL2, GLMP, C14orf119, ST6GALNAC4, NOA1, DYNLT2B, CDK4, YBEY, MYDGF, ZMYND19, RPS2P5, SIRT6, COMMD5, METRN, CHID1, STK16, EDEM2,
TMEM250, CLTA, RPL26L1, SNAP47, RPUSD1, RPL10A, MRPS12, RPLP0, GMPPA, UQCC4, NT5DC2, B3GALT6, GPX7, JTB, NIPSNAP1, FAM53A, B9D1, RPS2, KTI12, YIPF2, AC004967.7, JOSD2, RPP25L, ITPA, NHP2,
ZNF837, COPS8, SUMF2, KPTN, FKBPL, ERGIC1, ALG1, AIP, THG1L, NUDT16L1, ENTR1, LRRC41, RPL18A, ELK1, AP2A1, TMEM79, ZNF497, GCAT, SHISA4, DIABLO, DDX49, CTU1, RPL29, RAB34, CDC42EP5,
PARS2, TAX1BP3, STX10, SPSB2, ZNF771, SIGMAR1, EFNA4, DEAF1, PSMB5, ZNF425, RIC8A, URM1, TIGD5, EIF3I, MAD2L1BP, MYPOP, OSTC, COPE, MRM1, SLX9, TMEM177, SLC35A2, MLST8, CUEDC2, DGCR6L,
FDX2, PPP2R1A, SELENOM, BCAT2, ESPNL, C1orf53, ALG2, CPLANE2, VPS25, PAOX, CERCAM, CUTA, NUDT11, THAP11, MRPL14, SMARCD3, SUGCT, LRRC8E, SPRN, DCTD, NTMT1, PRPH2, TP53I3, SMPD2, RHOD,
ANKRD24, BORCS6, EIF3G, ZBTB22, SSR4P1, MSL3B, EEF2, PGAP6, LRRC42, TUFM, PDIA5, PTRHD1, CCNE1, B3GNT9, CCDC51, AC018755.16, SMPD1, SSR2, CYB561D2, COPZ1, B3GAT3, NMRAL1, KRT10-AS1, SURF2, VAX2,
RPUSD2, SARS2, APRT, PHETA2, MRPS24, SEC61B, CCDC78, GJD3, SLC61A1, UXT, TADA3, TMEM240, IMPDH2, FBXL12, SNPH, HSBP1, MRPL11, MACROD1, TEKTIP1, UBTD1, COA4, EEF1B2, CTD-2192J16.15, SMARCD2, ECE2,
TMEM147, ADAMTS13, LSM4, MRPL28, SPINDOC, RPL8, GFUS, B4GALT3, TMEM198, TBCB, DOLK, MAD2L2, GALK1, CDK5, CBR1, NICOL1, SCYL1, ABHD8, TARBP2, SDF2, TLCD1, DNAAF8, PTDSS2, NAT14, ITM2C,
RER1, CLEC11A, ALG3, ERI3, PHPT1, CCDC74A, NUDT18, UFSP1, DVL2, CHST10, SLC26A6, IL17RC, EIF4EBP1, AJM1, TSPAN17, MRPL37, DNAAF2, MORN2, ASL, SIRT4, PPIC, HAGHL, RPP40, C1orf122, CLP1,
COPS7A, TMEM150A, TXN, UBAC2, SLC9A5, OPRL1, BAX, BNIP1, ZSWIM3, PGLS, TMED1, MRGBP, THAP4, BSG, ZNF668, SHMT2, FAAP100, ZNF579, GNB1L, ADCK5, DOHH, PRELID1, ZNF446, NAT9, TIMM13
